Organism: Caenorhabditis elegans
Source: Alliance of Genome Resources disease annotations
Evidence codes: IEA electronic annotation

Associated genes (1):
- tmem-231 (Transmembrane protein 231): implicated via orthology, IEA based on TMEM231 (Hsa)

Disease: Joubert syndrome 20
A Joubert syndrome that has material basis in compound heterozygous mutation in the TMEM231 gene on chromosome 16q23.
Identifier: DOID:0110989
Synonyms: JBTS20
Parent terms: is a Joubert syndrome
